Organism: Homo sapiens
Source: Alliance of Genome Resources disease annotations
Evidence codes: IAGP association of genotype and phenotype

Associated genes (1):
- MEOX1 (mesenchyme homeobox 1): implicated, IAGP

Disease: Klippel-Feil syndrome 2
A Klippel-Feil syndrome that has material basis in homozygous mutation in the MEOX1 gene on chromosome 17q21.
Identifier: DOID:0080590
Synonyms: KFS2; Klippel-Feil syndrome 2, autosomal recessive; MEOX1-RELATED CONDITION
Parent terms: is a autosomal recessive disease; is a Klippel-Feil syndrome
